Organism: Homo sapiens
Source: Harmonizome dataset DGIdb Drug Targets 2026
Set type: drug
Association: protein-drug associations by data aggregation and curation
Measurement: association by data aggregation

Genes (12):
CLCN4 HVCN1 TPCN1 PKD2 NALCN ASIC2 CLCN1 CLCN2 TRPV6 CACNA1E TRPA1 SCN9A

Set: CD2+
Link: https://dgidb.org/results?searchType=drug&searchTerms=CD2+
